Organism: Homo sapiens
Source: Harmonizome dataset CTD Gene-Disease Associations
Set type: disease
Association: gene-disease associations by manual literature curation
Measurement: association by literature curation

Genes (1142):
PLAT, PTGS2, ABCB1, TP53, TNF, CXCL8, PARP1, CASP3, IL6, CASP8, IFNG, TGFB1, BAX, JUN, MPO, RELA, SOD2, XIAP, BCL2, MMP9, RB1, CDKN1A, VEGFA, IL10, IGF1,
AKT1, CAT, IL1B, PPARG, TNFRSF10B, MAPK3, MAPK1, BCL2L1, MAPK14, EGR1, FAS, GSTP1, ICAM1, AKT2, GSK3B, PPARA, AGT, KRT8, FGF2, IL4, CASP9, DUSP1, CDKN1B, FOS, CCL2,
BID, PTGS1, CYCS, F2R, MYC, GCLC, CCND1, IL1A, IL2, UGT1A1, PPARD, GPX1, GSTT1, PLA2G4A, NPR1, DDIT3, PRKCB, HMOX1, THBS1, SCD, CYP1A2, BCL2L11, CFLAR, NQO1, CYP3A4,
MCL1, NFKBIA, STAT5B, NR3C1, BAK1, CCNB1, PDLIM7, F3, TNFSF10, VLDLR, NFKB1, VCAM1, ABCC2, CYP24A1, CCNE1, GSTM1, DNAJB9, HPGD, CDK2, IL12B, TAGLN, ADRB2, ABCC1, LDLR, ALB,
MAP2K1, CTNNB1, EGFR, SPP1, CYP1A1, FGF8, IL18, H2AX, GDF15, BIRC5, CASP7, KRT18, KCTD12, GADD45A, ABCC6, MAP2K2, CYP1B1, CEBPB, H4C16, ADAMTS1, CSF3, VGF, SLC22A7, PPP1R15A, DKK1,
ABCG2, ME1, ASL, GATA3, CDK4, SAT1, CDH1, CLDN7, IL6ST, CDC42, PSAT1, MAP2K6, TEX261, HGF, HIF1A, CCL3, ID2, LAMC1, ARHGAP45, ENPP1, HDAC1, CSRP3, KLF4, ATF3, PLIN2,
AIFM1, AKR1C1, ALDOA, LGALS1, PLAU, GFAP, BDNF, NR2F1, PCBD1, ABCC4, CYP2C9, MBP, INHBA, SLC2A3, IGFBP3, FOSB, NR4A2, GNAS, ABCD3, ABCA1, MMP2, BACE1, BMP4, GSTM2, TNFRSF1A,
AR, CXCL1, ITGA2, UQCR11, CXCL2, ALAS2, NR2F2, SPARC, SELP, MAPK8, HSPA8, S100A11, JUNB, G6PD, AHR, CYP2C19, ABCC3, APOE, CASP6, PRKCE, TNFRSF11B, TGIF1, FASLG, PTK2, SLC27A2,
NES, RAC1, HSPA5, PER1, KITLG, NPPB, CPN1, ALDH1A1, GLRX, IRS1, CCND3, TAFA5, EDNRB, NR1I2, TMEM158, SRPX, CYP39A1, PECAM1, BRCA1, POR, CXCL10, EIF4EBP1, FZD5, CDX4, NEUROG1,
STXBP2, CD151, NRTN, FOSL2, NUPR1, MMP13, PCK1, DACT1, TFAP2C, EGF, XBP1, COL9A1, IL12A, VAV3, CST6, KCNK1, SULF1, ATP2A1, PCOLCE, PER2, NBL1, HCK, ADCY7, CX3CL1, UGT1A6,
HDAC3, SLC5A5, TFAP2A, FSCN1, CSF2, DDIT4, DPPA4, TIMP2, MMP3, SERPINB2, ERBB4, SLC22A5, TNC, PKNOX2, PLCXD1, ANK3, ELAVL1, ENC1, FGF10, HIGD1A, MED30, PCDH7, BHLHE40, NOS3, FOXO1,
NAT1, PRKACB, PXN, HPSE, TCIM, PTGR1, MSMO1, ADORA3, AXIN2, UGT2B17, CYP19A1, TPD52L1, EIF2AK3, CHKA, DNAJB1, TIMP1, IGFBP7, CALCA, PCDH17, PRR16, STYX, SLC16A1, GRB10, LIX1, ABCA3,
HLA-G, TULP3, ATP6V0D1, OSBPL8, GUCY1B1, NAT2, CDKN2A, SNAI2, EGR2, IRF1, ADCY1, SLCO4C1, CD36, HHEX, PDGFA, S100A9, SULT1A1, PTEN, PLTP, BAD, RORB, ELMO1, GPR37, PDZRN3, JUND,
LCK, TNFSF9, SLC39A8, PIK3R1, BMAL1, DUSP10, SMPD2, CLU, GOLGA2, CGA, COL1A1, BNIP3, RELN, COL11A1, MXD1, NUCLEOLIN, RGS2, TNFSF11, EPHA7, GLUL, F2RL1, PKM, RAD51, XRCC5, NOS2,
KCNH2, ARHGDIA, LYN, SOCS1, IPO5, TMC5, ECPAS, ATF5, VAT1L, PLAC1, BBC3, ODC1, ADRB1, SLCO2B1, ETV1, PRPF8, EPX, KAT6B, RAD17, IL15, APP, WNT5A, FABP1, CYP2E1, ANP32B,
PPP2R5C, IDS, SERPINE1, SLC7A11, YWHAZ, LPL, DUSP4, ID1, NFE2L2, ZEB1, RORA, DNASE1L1, RPL37, COL4A6, TSPAN4, RRM2, ANGPTL4, EIF4G3, STAT3, ITGA5, PPP3CA, ETS1, ITGAM, IGF2, RGS17,
WNT5B, ITGA6, ALDH6A1, SFPQ, COL3A1, GATA4, SELL, FBN1, NPY, INSIG1, EIF5, GPX3, MAPK4, GRIK2, CRIM1, CRKL, MMP16, TGFB2, RGS4, TENM1, PLPPR4, MGAT4A, CHAC1, IFIT1, CST3,
MYB, VAMP1, GRB7, ETHE1, PLD3, BMPER, ARHGAP26, NPTX2, RELB, ANXA4, COL5A3, TDRD7, KCNB1, INPP1, GRIA1, ASS1, NGFR, PDLIM5, PTPRN, RHOBTB3, MYOG, CHRNE, RAB33A, COL21A1, PNMA2,
DACH2, ERBB2, E2F1, PLA2G2A, KLF5, MMP7, RXRG, SOX9, FN1, TUBA1A, VEGFC, CAPN2, EIF4E, CCN4, ALDH1L2, ARHGEF2, ARL4C, MAP7, CTBP2, KLF13, MGMT, CHEK1, ACAA2, ATF4, PLG,
MCF2L, CPT1A, CAV1, PPP1R1B, PMAIP1, PCYT1B, RNF150, NR1D1, GSTT2, KIT, ANTXR1, MBNL1, SOCS2, CD44, PAK3, UCP2, SCN1B, FGFR3, ACP3, NUP58, GRN, MYO6, AKR1C3, TYRO3, PRKCI,
HOPX, CRYBB1, AGPAT3, ARID5B, PLXNA2, UBE2H, H1-10, ADAMTS5, DLK1, FBXO25, GLRB, CRYBA4, LPAR2, POMC, STXBP4, HSPA4, GALE, ACTR3, ITGB3, CCNH, SON, FST, MCM5, CP, ACO2,
DNAJA1, PIM1, LTBR, SMO, EEF1A2, PKP2, SYNJ2, PPM1A, IL13, TP53BP1, DCP2, TRPM3, F2, ARHGEF7, CCR3, NID2, FZD4, DDX5, CACNA1A, RHOQ, IRF6, CDKN3, ANXA3, CXCL5, CCNG2,
LEP, HSF1, CDC25B, KLF9, GBP1, PPAT, SCPEP1, NFE2L1, CEBPA, DIABLO, NR4A1, FADS2, EHHADH, EVI2B, HDAC4, ARF1, HNRNPA1, GART, PAPPA, TCF7L2, CCPG1, PRKCH, TRNP1, UGT1A10, ENPP2,
HSPD1, KDR, BTG1, LIF, HES1, HMGB2, GAD1, GSN, ST13, TGFBR3, GLI2, ORM1, TSC22D3, NET1, ST3GAL5, GREM1, DHRS2, MGP, GARNL3, PDGFRA, CD1D, OCLN, KLHDC8A, PURG, GALNT12,
TMEM59L, RGMA, ALOX12, LSS, MAP4K4, YWHAH, ITPR1, POU2F1, NRP1, MCM2, SLC10A1, HLA-B, DCT, IFI30, MT-CO2, DUSP2, DPYD, NAB2, SLC22A1, TRMU, SOD1, PIK3R3, HOXB4, MAN1A2, ITPRID2,
PGM1, FLNB, TMC6, TRIL, ENPEP, CDK5, IL10RA, KAT2B, FBN2, KCNJ2, HSP90AB1, GPX4, NOTCH1, ZFP36, PHLDA1, CBR1, LSP1, MAP3K6, RBPMS, CHI3L1, MMP1, RHOB, CCN2, NRG1, FGFR1,
DPYSL2, SHMT1, HNRNPH1, RAMP2, BTBD3, MPDU1, ARHGEF9, TNFSF15, THNSL1, ALAS1, PCDH8, RTN2, CSTF2T, KAT5, ATP6V1G1, GAPDH, SLC22A8, FKBP5, TOP2A, TP53INP1, IL5, H3-4, LOXL1, KMT2A, FOXQ1,
EIF4A2, ABCB4, ADA2, EIF4A1, DST, BAMBI, NOCT, SPON2, ATP6V1A, FREM1, ACVR1B, GJA1, KCNK12, TMOD4, EPB41L1, RAB39B, SPTB, FAM89A, CYTL1, SAV1, AVP, CAMK4, CYP2S1, IL1R1, DHFR,
SLC4A4, SOX2, RAB31, XDH, PDK4, PRDX2, SLC3A2, PSMC2, OLFML3, ASPH, MIF, ISL1, ANKRD1, NOL6, PTGIS, COIL, GNG3, NTNG2, PDE4DIP, H1-0, CNNM2, CHCHD2, PLSCR1, PRXL2A, XPO7,
CTPS1, KCNG1, CES2, TNFRSF21, TRAF2, ACKR3, PLK4, NQO2, ELF3, COL2A1, CAMK2D, HBEGF, TOB1, FER, TMLHE, ICAM3, REPIN1, NIFK, MAP4K2, PCDH19, RFLNB, MAN1A1, FILIP1, CEBPD, RAB25,
MICALL2, CCNT1, PDGFB, PCSK9, DEPP1, NOLC1, PIK3CD, PAICS, MAFF, MDM2, WIPI1, CALB1, TFDP1, ACTG2, SFRP2, TNFAIP3, GRIA2, CSRP1, LDHA, RUNX2, GATA2, ISLR, YTHDF2, ENTPD4, PAQR8,
ELMOD3, CAPN10, CNOT7, AIMP2, SCCPDH, NOP16, CRYBG1, MYO5C, MAL, MCAM, STC1, HNF1A, NCOA3, STMN1, TIMP3, FASN, ITGB1, PTGER2, TAC1, HSPA1A, GNAI2, CPE, CIDEA, ANGPT1, HSD11B2,
HSPB1, CDC20, ANXA2, G6PC3, GFRA3, RARA, DISC1, LPAR6, EPHX2, SOX7, MAPKAPK2, GEM, RND2, LLGL2, ACADVL, ASAH1, RAB2A, FMN2, TRIM36, USP25, BTBD2, HAS2, APEX1, ARNT, ADM,
EDN1, GAMT, KNG1, STAT6, TFPI2, CHUK, TGFA, SYNCRIP, NOL3, TERT, SYNPO2, ANKH, ZFPM2, FAM110C, FERMT1, GADD45B, TGM2, RFC3, CYP17A1, MAP2K3, SERPINE2, KEAP1, MAPK10, ASNS, ACSL1,
ALDH1A3, ARRDC3, PML, ALDH3A2, MAPK9, GABRB3, APOD, HMOX2, GTF2A1, RAB1A, MYBL2, CRH, IER3, B4GALT5, CTHRC1, CDH23, AMFR, GREM2, FOXG1, EYA2, MED14, LMO2, CEP68, NAV1, CNMD,
CCNA2, ECHS1, RTN4, GSTA2, PF4, KCNMA1, PHLDA2, ANXA1, MMP10, KLHL24, PTGER3, RCAN1, SPTAN1, UGT1A9, MGST1, RYR3, ORC4, SYT4, RHOJ, AIF1L, MLLT10, LCTL, LRP6, MRPS12, NANS,
MSRB3, SH3GL3, RIPOR2, NANOS1, ASB12, DAB2, THSD7B, GCLM, TXNRD1, CYP3A7, REL, EPHX1, FGF21, PYGL, IFIT3, ECI1, DECR1, IL1RN, NPTN, ULK2, HDAC9, VPS13B, DENND2B, HSF2, ETS2,
SDC2, TNFSF13B, HPCA, EGR3, XK, CDO1, FUT4, PDE8A, MFAP3L, CYP2U1, STRIP2, QKI, KBTBD11, CMTM7, SP110, VDR, MAOA, MAFB, VCL, NDRG2, INSM1, TBX3, SYP, HLA-E, POU5F1,
CSTF2, MEF2C, AKAP12, SLC2A5, APBB1, CDON, SPR, ALPK2, MED13, TMTC1, KIFAP3, PLXNC1, FAM110B, CNR1, NCF1, CD40LG, MTHFD2, NT5E, MCM7, SGK1, SNCA, LBP, PROS1, WT1, SRSF7,
GLS, PCSK1, REST, GIT2, NUAK1, HNRNPC, CXCR4, POU3F1, CELSR1, MTA1, SH3BGRL3, TM6SF1, PHLDB2, ARHGAP24, PDCL3, WWC1, ENO1, CCND2, PLAUR, AKR1C2, AP1G2, INKA1, COL18A1, LTA, DBI,
TRIB3, ACAT2, F5, ACIN1, PJA2, PPP2R5A, CYB561, RALGPS2, STXBP6, GABRP, TRIM25, APLP1, ANXA11, GSR, HNF1B, BCO1, MECOM, UCHL5, SP4, CLEC11A, CD74, INS, ERRFI1, HMGCS1, SP1,
GSTM3, PROC, NEDD9, HDC, TCF4, IL12RB2, ACTB, BMP2K, HLA-A, CDK1, TMBIM1, CMTM6, SLC43A1, DVL1, DAPK2, LFNG, HECA, ATM, RERG, EPCAM, PTGDS, DGAT2, SDC4, EFNA1, EIF2A,
DES, TF, UGCG, KIF2C, WEE1, FBP1, GASK1B, BOP1, DNASE1, SEPTIN4, TIPARP, MLPH, TBL1X, WIPF1, TRERF1, SMAD7, PFKFB3, NME1, MAP2, S100A10, IGF1R, ACE, BNIP3L, RAD50, HERPUD1,
PLCB1, SLC1A1, TKTL1, SLCO1A2, GLYATL1, SLC16A2, KIRREL2, DLST, RGS8, DEFA1, UCP1, FYN, MISO1, PABPC4L, SPHK1, C1orf226, SOX1, FA2H, KCNAB1, CDS1, HOXA5, EEF1B2, CRY2, DSG2, PDLIM4,
RPS6KB1, SQSTM1, TAT, HSD17B2, MT1X, COL1A2, CSF3R, TYK2, TUSC3, TPM3, ATF6, ADAMTS4, CBS, ALDOC, PBX2, LZTFL1, AP1S2, PDE10A, SLC44A1, SIX1, MLLT3, CXCL12, USP3, ALDH8A1, SASH1,
ABCG1, GAS6, ABL1, CDC25A, SLC20A1, DUSP5, ESR1, GDNF, EZR, AGPAT2, WIF1, GTF2H5, JARID2, ROBO2, CHST15, CORO2A, MBD2

Gene list: Pericardial Effusion
A pericardium disease that is characterized by an abnormal accumulation of fluid in the pericardial cavity. (Human Disease Ontology, DOID_118)
Link: http://ctdbase.org/detail.go?type=disease&acc=MESH:D010490
